Gene list: mir326
Species: Homo sapiens
Database: Harmonizome dataset GeneRIF Biological Term Annotations
Description: microRNA 326. microRNAs (miRNAs) are short (20-24 nt) non-coding RNAs that are involved in post-transcriptional regulation of gene expression in multicellular organisms by affecting both the stability and translation of mRNAs. miRNAs are transcribed by RNA polymerase II as part of capped and polyadenylated primary transcripts (pri-miRNAs) that can be either protein-coding or non-coding. The primary transcript is cleaved by the Drosha ribonuclease III enzyme to produce an approximately 70-nt stem-loop precursor miRNA (pre-miRNA), which is further cleaved by the cytoplasmic Dicer ribonuclease to generate the mature miRNA and antisense miRNA star (miRNA*) products. The mature miRNA is incorporated into a RNA-induced silencing complex (RISC), which recognizes target mRNAs through imperfect base pairing with the miRNA and most commonly results in translational inhibition or destabilization of the target mRNA. The RefSeq represents the predicted microRNA stem-loop. [provided by RefSeq, Sep 2009] (NCBI Entrez Gene Database, 442900)
Set type: biological term
Association: gene-biological term associations from literature-supported statements describing functions of genes
Measurement: association by literature curation

Genes (12):
- MIR130A (microRNA 130a)
- SMO (smoothened, frizzled class receptor)
- MIR210 (microRNA 210)
- VEGFC (vascular endothelial growth factor C)
- DRD2 (dopamine receptor D2)
- CTTN (cortactin)
- MIR155 (microRNA 155)
- ABCC1 (ATP binding cassette subfamily C member 1 (ABCC1 blood group))
- MIR326 (microRNA 326)
- PKM (pyruvate kinase M1/2)
- HDAC3 (histone deacetylase 3)
- MIR323A (microRNA 323a)
